microRNA set: postsynaptic cytoskeleton (GO:0099571)
Species: Mus musculus
Database: miEAA, GO Annotations indirect mature

microRNAs (1):
mmu-miR-1264-3p
